Gene list: alanine transport
Species: Homo sapiens
Database: Harmonizome dataset GO Biological Process Annotations 2023
Description: The directed movement of alanine, 2-aminopropanoic acid, into, out of or within a cell, or between cells, by means of some agent such as a transporter or pore. (Gene Ontology, GO_0032328)
Link: http://amigo.geneontology.org/amigo/term/GO_0032328
Set type: biological process
Association: gene-biological process associations from curated gene annotations
Measurement: association by literature curation

Genes (13):
SLC36A4 SLC38A3 SLC1A4 SFXN1 SLC7A5 SLC7A10 SLC38A2 SLC6A14 SLC6A17 SLC6A6 SLC36A1 SLC36A2 SLC36A3
